Organism: Homo sapiens
Source: Alliance of Genome Resources disease annotations
Evidence codes: IAGP association of genotype and phenotype; IEA electronic annotation

Associated genes (2):
- ITGA6 (integrin subunit alpha 6): implicated, IAGP
- ITGB4 (integrin subunit beta 4): implicated via orthology, IEA based on Itgb4 (Mmu) | implicated, IAGP

Disease: junctional epidermolysis bullosa with pyloric atresia
A junctional epidermolysis bullosa characterized by generalized blistering at birth with congenital atresia of the pylorus and rarely of other portions of the gastrointestinal tract and that has material basis in mutations in the ITGB4 or ITGA6 genes.
Identifier: DOID:0060733
Synonyms: aplasia cutis congenita with gastrointestinal atresia; Carmi syndrome; EB-PA; EB-PA-ACC; epidermolysis bullosa junctionalis with pyloric atresia; epidermolysis bullosa with pyloric atresia
Parent terms: is a autosomal recessive disease; is a ectodermal dysplasia; is a junctional epidermolysis bullosa
